# abnormal apoptosis

Organism: Mus musculus
Source: Mouse Genome Informatics, Mammalian Phenotype annotations of single-gene genotypes
Further genes annotated only to more specific terms: 1268

excessive or absent cell death in a particular tissue or cell type

Genes whose perturbation gives this phenotype (55):
- Lum (lumican): Lum<tm1Chak>/Lum<tm1Chak> PMID:15051477
- Casp3 (caspase 3): Casp3<tm1Flv>/Casp3<tm1Flv> PMID:11062535
- Zfp36l1 (zinc finger protein 36, C3H type-like 1): Zfp36l1<tm1Pjb>/Zfp36l1<tm1Pjb> PMID:15226444
- Mlh1 (mutL homolog 1): Mlh1<tm1Rak>/Mlh1<tm1Rak> PMID:8674118
- Morc1 (microrchidia 1): Morc1<Tg(Tyr)1Az>/Morc1<Tg(Tyr)1Az> PMID:9826705
- S100a4 (S100 calcium binding protein A4): S100a4<tm1Amba>/S100a4<tm1Amba> PMID:15116098
- Slc4a2 (solute carrier family 4 (anion exchanger), member 2): Slc4a2<tm1Jmed>/Slc4a2<tm1Jmed> PMID:14673081
- Bcl6 (B cell leukemia/lymphoma 6): Bcl6<tm1Htno>/Bcl6<+> PMID:11092811
- Cyp26b1 (cytochrome P450, family 26, subfamily b, polypeptide 1): Cyp26b1<tm1Hmd>/Cyp26b1<tm1Hmd> PMID:15030763
- Zc3hc1 (zinc finger, C3HC type 1): Zc3hc1<tm1.2Jduy>/Zc3hc1<tm1.2Jduy> PMID:22696294
- dblr: dblr/dblr PMID:12648495
- Cenpa (centromere protein A): Cenpa<tm2Khac>/Cenpa<tm2Khac> PMID:12906131
- Smpd1 (sphingomyelin phosphodiesterase 1, acid lysosomal): Smpd1<tm1Esc>/Smpd1<tm1Esc> PMID:8706124
- P2rx7 (purinergic receptor P2X, ligand-gated ion channel, 7): P2rx7<rs48804829-T>/P2rx7<rs48804829-T> PMID:14761980
- E4f1 (E4F transcription factor 1): E4f1<tm1Pisc>/E4f1<tm1Pisc> PMID:15226446
- Stub1 (STIP1 homology and U-Box containing protein 1): Stub1<tm1Cpat>/Stub1<tm1Cpat> PMID:14532117
- Ccn1 (cellular communication network factor 1): Ccn1<tm1Lfl>/Ccn1<tm1Lfl> PMID:12446788
- Tmub1 (transmembrane and ubiquitin-like domain containing 1): Tmub1<tm1(KOMP)Vlcg>/Tmub1<tm1(KOMP)Vlcg> PMID:31867855
- Casp9 (caspase 9): Casp9<tm1Flv>/Casp9<tm1Flv> PMID:11150333; Casp9<tm1Flv>/Casp9<tm1Flv> PMID:11062535
- Gpx4 (glutathione peroxidase 4): Gpx4<tm1Yana>/Gpx4<tm1Yana> PMID:12745070
- Uaca (uveal autoantigen with coiled-coil domains and ankyrin repeats): Uaca<tm1Kiy>/Uaca<tm1Kiy> PMID:14961764
- Plk4 (polo like kinase 4): Plk4<tm1Jwd>/Plk4<tm1Jwd> PMID:11301255
- Smyd1 (SET and MYND domain containing 1): Smyd1<tm1Dsr>/Smyd1<tm1Dsr> PMID:11923873
- Ehmt2 (euchromatic histone lysine N-methyltransferase 2): Ehmt2<tm1Yshk>/Ehmt2<tm1Yshk> PMID:12130538
- Dnase2a (deoxyribonuclease II alpha): Dnase2a<tm1Aea>/Dnase2a<tm1Aea> PMID:12181746
- Adar (adenosine deaminase, RNA-specific): Adar<tm1.1Knk>/Adar<tm1.1Knk> PMID:14613934
- Tiam1 (T cell lymphoma invasion and metastasis 1): Tiam1<tm1Jgc>/Tiam1<tm1Jgc> PMID:12075356
- Dffa (DNA fragmentation factor, alpha subunit): Dffa<tm1Mxu>/Dffa<tm1Mxu> PMID:14663139
- Cstb (cystatin B): Cstb<tm1Rm>/Cstb<tm1Rm> PMID:9806543
- Aven (apoptosis, caspase activation inhibitor): Aven<tm1.1Zrng>/Aven<tm1.1Zrng>
- Trp53 (transformation related protein 53): Trp53<tm1Tyj>/Trp53<tm1Tyj> PMID:14702042; Trp53<tm2Glo>/Trp53<tm2Glo> PMID:14702042
- Syvn1 (synovial apoptosis inhibitor 1, synoviolin): Syvn1<tm1Tn>/Syvn1<tm1Tn> PMID:12975321
- Timp3 (tissue inhibitor of metalloproteinase 3): Timp3<tm1Rkho>/Timp3<tm1Rkho> PMID:11560952
- Apaf1 (apoptotic peptidase activating factor 1): Apaf1<Gt(IRESBetageo)XIX18Pgr>/Apaf1<Gt(IRESBetageo)XIX18Pgr> PMID:12107826
- Tfap2a (transcription factor AP-2, alpha): Tfap2a<tm1Jae>/Tfap2a<tm1Jae> PMID:8622765
- Casp2 (caspase 2): Casp2<tm1Yuan>/Casp2<tm1Yuan> PMID:9573047
- Cdkn2c (cyclin dependent kinase inhibitor 2C): Cdkn2c<tm1Bbd>/Cdkn2c<tm1Bbd> PMID:11287627
- Birc5 (baculoviral IAP repeat-containing 5): Birc5<tm1Emc>/Birc5<+> PMID:12145814
- Ddx25 (DEAD box helicase 25): Ddx25<tm1Mld>/Ddx25<+> PMID:15096601
- Ctnnbip1 (catenin beta interacting protein 1): Ctnnbip1<tm1Taki>/Ctnnbip1<tm1Taki> PMID:15148409
- Dffb (DNA fragmentation factor, beta subunit): Dffb<tm1Osa>/Dffb<tm1Osa> PMID:12524536
- Bad (BCL2-associated agonist of cell death): Bad<tm1Sjk>/Bad<tm1Sjk> PMID:12876200; Bad<tm1Meg>/Bad<tm1Meg> PMID:12431371
- Unc5b (unc-5 netrin receptor B): Unc5b<tm1Matl>/Unc5b<tm1Matl> PMID:15510105
- Pitpna (phosphatidylinositol transfer protein, alpha): Pitpna<Gt(OST1152)Lex>/Pitpna<Gt(OST1152)Lex> PMID:12788952
- Bcl2l1 (BCL2-like 1): Bcl2l1<tm1Mam>/Bcl2l1<tm1Mam> PMID:10894153
- Raf1 (Raf1 proto-oncogene, serine/threonine kinase): Raf1<tm1Ulb>/Raf1<tm1Ulb> PMID:11296227
- Smn1 (survival motor neuron 1): Smn1<tm1Msd>/Smn1<tm1Msd> PMID:9275227
- Sirt2 (sirtuin 2): Sirt2<tm1.1Fwa>/Sirt2<tm1.1Fwa> PMID:23468428
- Blm (Bloom syndrome, RecQ like helicase): Blm<tm1Ches>/Blm<tm1Ches> PMID:9808625
- Cycs (cytochrome c, somatic): Cycs<tm1Wlm>/Cycs<tm1Wlm> PMID:10830166
- Braf (B-Raf proto-oncogene, serine/threonine kinase): Braf<tm1Zim>/Braf<tm1Zim> PMID:9207797
- Psen1 (presenilin 1): Psen1<tm1Shn>/Psen1<tm1Shn> PMID:15081359
- Stil (Scl/Tal1 interrupting locus): Stil<tm1Mku>/Stil<tm1Mku> PMID:10385121
- Cdkn2d (cyclin dependent kinase inhibitor 2D): Cdkn2d<tm1Maro>/Cdkn2d<tm1Maro> PMID:11287627
- Fas (Fas cell surface death receptor): Fas<tm1Dlo>/Fas<tm1Dlo> PMID:15192051

Identifier: MP:0001648
Parent terms: is a abnormal programmed cell death
Child terms with annotated genes: abnormal vascular regression (35); abnormal keratinocyte apoptosis (16); abnormal neuron apoptosis (214); abnormal cardiomyocyte apoptosis (54); increased apoptosis (983); decreased apoptosis (214); abnormal retina apoptosis (62); abnormal T cell apoptosis (93); abnormal male germ cell apoptosis (218); abnormal B cell apoptosis (48); abnormal lens epithelium apoptosis (4); abnormal lens fiber apoptosis (2); abnormal splenocyte apoptosis (19); abnormal pancreatic islet cell apoptosis (18); abnormal interdigital cell death (7); abnormal glial cell apoptosis (7); abnormal macrophage apoptosis (24); abnormal kidney apoptosis (53); abnormal primordial germ cell apoptosis (8); abnormal dendritic cell apoptosis (1); abnormal pituitary gland apoptosis (1); abnormal fibroblast apoptosis (51); abnormal embryonic tissue cell apoptosis (169); abnormal ovary apoptosis (21); abnormal chondrocyte apoptosis (8); abnormal thymus apoptosis (3); abnormal skeletal muscle cell apoptosis (3); abnormal vascular endothelial cell apoptosis (5); abnormal intestine apoptosis (26); abnormal periocular mesenchyme apoptosis (2); abnormal osteoblast apoptosis (7); abnormal female germ cell apoptosis (6); abnormal adipose tissue apoptosis (1)
